# r10 part of spinal vestibular nucleus

Organism: Mus musculus (genes given as human orthologs)
Source: Harmonizome dataset Allen Brain Atlas Adult Mouse Brain Tissue Gene Expression Profiles
Set type: tissue
Association: gene-tissue associations by differential expression of gene across tissues
Measurement: gene expression by in situ hybridization

High expression (1642):
IL36B, WFDC9, STK4, H2AZ1, PGLYRP1, CD177, CHID1, GPR21, PIGQ, ZBTB49, CHMP2B, SPZ1, STAT5A, PDHA1, TC2N, SPMIP3, PFKFB3, TBCB, TOPORS, C1orf116, TMEM168, C7orf25, SLC23A2, GCC2, MRM1,
NDOR1, FLVCR2, SARS1, C12orf71, VPREB3, OAS1, MRTO4, GRIK4, IWS1, ZC3H8, GKN1, ARK2N, GYPC, CYP2R1, VEGFA, GEN1, SACK1A, TTC24, HARS2, PGS1, UBAP1, ACSF3, ITGBL1, SUOX, MSH4,
PTPN7, PNLIPRP1, LEPROTL1, EFCAB14, EIF1AX, RHOD, PTPRCAP, ARHGAP30, GULP1, ULK4, CNNM3, SLC9A1, SVOPL, UBL4A, ACBD6, EXOC3, UBAC1, NFAM1, TCAF2, STK39, ZNF398, OSBPL9, HOXA5, CTSK, USP25,
TIMM17A, POLG2, ARHGEF7, ENTPD5, ACOXL, DIS3L, MATCAP1, WDR41, FASTKD3, NR1D2, ROBO4, TRPC7, VAX2, SLC45A4, GAS2, NEK4, SCRN2, CBX1, TRIM60, KYAT3, PSMD7, CCDC158, ACOX2, THNSL1, KANSL3,
GABPB1, SMIM24, SHLD2, RILP, TIMM9, PCDHB11, ZNF518B, ABCA5, PCNX1, TRPC5, CA13, HEXA, PDCD10, SHROOM2, MRRF, GFUS, TAF2, CTSB, TNFSF13B, H2AJ, ZKSCAN2, TEN1, AKR1C4, PPIL1, ASCC3,
ZNF354C, ARHGAP9, THUMPD2, IQSEC3, MBD3L1, HAUS7, TRIM31, IFT88, SP110, ARL9, AK3, INTU, SPIDR, HOXC9, GUCD1, HSD17B1, CNTD1, LARP4B, IVD, F2RL2, RUVBL1, VWA5B2, SLC25A35, SCFD2, URGCP,
STK35, NLRP10, ERICH6B, WDR91, OARD1, DDA1, MORC4, PIK3R6, SLC7A13, SLC13A3, TAF1B, UBA1, LPAR6, PRPF6, DLX3, KRT5, CDH26, TAF4B, LKAAEAR1, CLEC12A, CHMP4C, MRPL43, FBXW9, TAS2R41, GMEB2,
KIAA2013, MICU3, TRMT2B, ADAP2, ADAMTS5, KIAA0930, FBLN2, CCDC120, PAPOLB, TMEM171, PTGFR, ATP6V1G1, PSMD4, ASXL2, SNRPA1, GPAA1, HTR2C, USH1C, VLDLR, FIZ1, ENTPD7, MISP, RPS4Y1, RPL4, GLMP,
CENPK, RAB10, LIAT1, DHRS4, VPS37A, SYNE4, TSEN2, ZCCHC7, ATP9A, EPHA10, GLUD1, DNAI2, LYG1, KCNK5, GPANK1, TRNAU1AP, HSPB6, SERTAD3, CEP57, SLC25A10, DUSP28, ZC3H12A, TCAP, GAL3ST4, BTRC,
ZBTB37, UCK2, RMDN3, ATP1A4, TEX9, IGFBP3, TRIM2, SPATA20, PIPOX, FBXO28, APOA4, EYA4, BAZ1B, TBC1D16, ABCB8, SKIDA1, USP31, SNRPD1, TBL3, TFPT, ASPRV1, MMP8, LYSMD2, ATXN2, SAMD8,
ZNF729, NABP1, ERMAP, PROX2, FZD4, OR52J3, DKC1, ERBB3, USP36, PLA2G12A, TOMM40, COQ10A, COPS7B, TMIE, CHP2, EML4, PI4K2A, MEIS3, SP6, ZNF438, NDUFA12, EBNA1BP2, TSACC, HOXB1, ALKBH6,
GHITM, C16orf95, MYRFL, TCP11X2, CLDN18, PCSK4, VPS33B, INTS1, STK36, CFAP300, ABCC1, PSCA, NAP1L2, GPS2, ABCG1, LOC100130301, FBXO31, NEURL3, UQCC6, TRAM1L1, SCARA5, BCAR3, TPP2, ANAPC1, POLM,
GDI2, CARNS1, NGDN, ARHGAP10, RAB9B, RUNX3, EYA1, OSGEPL1, CARD19, KCTD5, UPP1, TKFC, AGPAT2, TNNI2, ZBTB26, CHRNE, NRF1, MGAT5B, RBM48, SLC47A1, BAX, SCX, FFAR2, PRSS35, ETV4,
RNFT1, CDCA5, MAP7D1, SDCBP2, EIF3E, MRI1, RDH12, SPOUT1, MAP2, AVPR2, FAM111A, CHD4, PPA2, SLC39A4, TOR1AIP1, SYNJ1, ABCA3, SSRP1, AK8, AMOTL2, SMIM3, B2M, PPP2R1A, NRM, C3orf62,
DNAH7, NXPE2, ACTR1A, H2BC18, HUS1, RHPN2, KICS2, MTUS2, FLVCR1, KCNA7, ELMO3, PRDM11, PCDH9, ARMC6, PCDHB15, KIAA0825, TRPM2, ANGPTL7, OIT3, CPSF4, HEG1, CSTF1, MMRN2, BCLAF1, BST1,
RNF157, THAP7, CLDN17, MARCHF3, ECE1, ADAM28, HPD, TBC1D10B, TNRC18, LMO4, LGMN, ARID5B, ATP6V0D2, REM2, INTS4, BEST2, MED28, CAPG, LOC100652824, SHC4, ANKIB1, MIEF1, HOXB5, TBC1D10A, DMAP1,
FASTKD1, INO80C, JPT2, LYZL6, WDR44, RSPH14, RNF103, HP, OR13D1, OR1L8, TICAM2, LMNA, KL, ARPC5L, ERCC4, NDUFB7, BGN, RALGPS1, AHCYL1, SPATC1L, SEPTIN10, ARHGAP45, MAPK13, SART1, ELP6,
CCDC82, C14orf39, AZI2, IKBKG, CTNNAL1, ADAMTS6, PRIM1, RPL7A, FBXW2, SLC27A1, PWWP3B, PAX1, NUP85, GSTCD, DNAJC18, F2RL3, CBLIF, ENTPD3, SESN2, CRAMP1, SLC9A4, HOXA3, DCAF4, PRSS42P, SOX14,
SEC31B, ZBTB40, ZNF454, DHX57, RHBDF2, SRSF10, MUM1, PSME2, SLC12A9, PRRG3, CHGA, HORMAD2, NFKB1, ASAP2, SUCLG1, ADCY4, FAM76B, TANGO2, C1R, DNMBP, MYO1D, HSP90AB1, SLC34A1, PXMP4, LSM6,
GSTO1, TMEM11, EIF1AY, ACSS2, LAMB1, ACTR10, RPS19BP1, SPATA22, TNFSF12, DPP9, PLCD4, ZNF275, TMC7, HEXIM2, SIRT2, SPPL3, MAP7D2, ILRUN, SEC24C, TLCD3A, SLC7A1, EYA3, SPIRE2, ARL13B, CUTC,
PPHLN1, UBA7, BAZ2A, SVIP, PATL2, GLOD5, OIP5, TRAF2, NUP107, KIF24, PKD1L3, DTNB, PDS5B, E2F4, LITAF, SPNS3, MECR, CDK6, NPPC, GPCPD1, RMP64, RETREG3, CDC42BPG, VAT1L, XKR8,
TMED6, NDUFS6, ZKSCAN1, PRR32, HHIPL1, MXRA8, ZNF112, BTG4, P4HB, TBC1D5, DHX38, HERC6, TSPYL4, ALMS1, GLP2R, GNMT, STYK1, C5AR2, TEX12, SLC43A1, PGPEP1, TSSK2, KRTAP13-2, CYP2C18, COX18,
WDR36, IL12RB2, EZH2, DESI2, WWC2, EXOC3L2, LIPE, BCAS2, HGS, NSUN6, CAVIN4, IDO1, UBQLN1, HABP4, SLC29A3, PARD6B, ARFGEF1, VAMP7, IKBIP, GZMK, FOXI2, POC5, UBXN7, STRA6, CD82,
MRPS6, SCN11A, MIDEAS, GP2, EPHA2, TSG101, YIPF6, CHRNA9, KRT81, ARHGAP35, TAS1R3, SVEP1, SLC12A2, SMS, CDX2, KCNQ1, MIGA1, PLIN4, CHLSN, GOLPH3, DDX46, FBXL17, KPNA1, NELFB, ATP1B3,
WASF2, RAB2B, IMPG2, TRDMT1, DGAT1, TRAK1, PIK3C2B, DOK1, MLLT1, CEP57L1, CALML4, SEMA6B, CCL22, NRTN, FEN1, FETUB, ETV2, ZMAT1, ANKRD60, QTGAL, TUSC1, ALDH7A1, DNTTIP2, TMED5, RBMX,
ADSS1, ADTRP, UTP4, KHDC4, YIF1A, POLR3GL, KANSL1L, ZBTB39, FAP, RNASE11, OOSP2, NAA30, GSTM5, AMPD3, CCDC181, ZNF622, PCYOX1L, IL12B, SLC25A16, SLC71A2, MS4A7, CNOT11, TMEM165, SAP18, TMEM208,
FN3K, SGO1, SLC16A9, ITFG1, GEMIN7, RNF126, RIPK2, AKAP3, PKN3, OLFML1, RPS20, ZAN, HOXB6, CABCOCO1, INPP5B, CLPTM1, ST8SIA6, SLC27A2, SEC16B, SPMIP10, MMP14, PHOX2B, DVL2, OR51T1, SDHA,
ARL1, PRKCQ, ESRP2, KAT2B, ACSL6, SALL4, MCMDC2, FGF12, SCTR, GIGYF1, PICK1, SDR42E1, ISY1-RAB43, NAT9, CFAP263, POP4, CCDC14, MRPL40, TMEM205, IL33, PTRH1, HDAC2, HHIPL2, TLE6, UACA,
CYS1, SUGCT, GGACT, PAN2, DNAJB12, GPR87, TMEM181, GBF1, SUSD1, GPR45, TROAP, C1orf216, TREM1, WWC1, ANKRD13C, TBX4, PTGIR, HADH, CFAP97, IQCB1, G3BP2, CEP70, ENPEP, PFKFB1, RSPO4,
ZSWIM7, PDLIM7, TOM1L1, ANAPC11, OR4K2, HEATR6, TSTD2, MPZL3, CCR9, DPF2, ITPRIPL1, COPS7A, HIP1, FN1, PLA2G5, PLAT, IGSF1, RAB11B, SCN4A, NUDT9, HOXC4, ADAMTSL3, CCDC87, C16orf90, ART5,
KIF5A, BRCC3, RPL6, H2BC7, TEAD1, TSHZ1, SSTR3, EIF2AK1, TAOK3, ANAPC16, PIP4P2, SERTAD4, KCNMB2, RNF4, PDE1C, ARAF, UPK3B, MAPRE3, TATDN2, HAT1, LRRIQ3, CLEC1A, SYDE1, LRRC20, CEP63,
ACADL, ZC3H6, PDP2, NUP210L, PTHLH, LRRK1, LGALS3BP, TCL1A, C9orf85, SPOCK1, ACAP3, DRG1, NAALADL2, FOXP3, ELAVL1, MOGS, SYNGR4, EDDM3B, CENPU, NXPE4, SLC46A2, TSPAN3, PHLPP1, GAB3, MLXIP,
GATA5, FOLR1, DES, PHPT1, PAX8, GDF1, MCOLN3, NDUFS1, IL1A, KLF4, KIF1C, ZNHIT6, CD9, NUP160, RRP1B, ZZEF1, TGFBRAP1, TBX20, MAPKAPK5, HAPLN4, AP5M1, ADH1C, APH1A, PRF1, BRMS1,
SLC16A11, TMEM242, HSD17B7, KIF2B, BLOC1S1, METAP2, SPATA4, CAPS2, RAD51, TSPO, SLC39A13, STAG1, DNAJC9, EIF4ENIF1, ARHGEF2, DEF8, HOXA2, SNRNP35, CLTRN, SHCBP1, KLC3, BPIFA1, DCLRE1A, TNS4, RCBTB2,
IFNGR1, SEC11C, UNK, SNX30, AKAP8L, STARD5, MTA3, MRPL24, ALG1, CXCL17, GM2A, OSBPL1A, CCT6A, ZNF595, COL9A3, DRC5, GABRA3, SFMBT2, SLC25A33, CLDN8, TSC1, STOML2, CCR1, CSF2RA, CCHCR1,
FMOD, TEX55, SLC25A30, XPOT, HOXA7, STK11, KMT2B, NPHS2, PAWR, RBM47, H2BC10, TMOD1, LRRC59, ACSM4, DAZAP2, OPA1, FAM120A, PFDN4, TRIM6-TRIM34, SLC1A1, C1QTNF5, RRP9, APEX1, PBK, TMEM218,
ACTG2, CENPI, PABIR1, TIGD3, WHRN, ESM1, PHAX, NUMB, ZFTRAF1, CHRDL1, KLF3, PPP2R2A, NDUFA5, SIX5, TGFBR2, MR1, NDUFB3, NME8, CACUL1, TMEM67, OSTN, FCMR, AP1S2, ELOVL4, CYP4F8,
HOXD3, FOXR2, MEOX1, PAIP2, RBP3, HSDL1, VWA8, NSMCE1, MLF1, CARD9, CCDC121, GCM1, CIB4, EXO5, SLC22A8, NAIF1, GLYAT, KRTDAP, PLEKHG4, TECRL, COQ8A, AP3B1, PCDHGB7, C16orf46, TRIM63,
ZNF444, BDKRB2, BMX, XPO4, DSG1, PLD5, RALBP1, EVI2A, TXLNA, SALL3, MRPL33, MARCHF8, ISX, TMEM217, SHARPIN, TOGARAM2, DDX4, AGAP3, UBTD1, PABPC1, PLEKHG6, SUPT16H, CPSF3, OTUD4, DCAKD,
ADAMTS20, CDK12, CLIC4, CLMP, EIF3A, CCT8L2, PIGM, RCAN2, GABRG3, ZNF592, LYAR, FABP12, F11R, OR51A7, DCAF12L2, MNMIP1, EGR4, CTNNA3, CHST9, TMT1A, IP6K3, FHIP1A, PKD2, OSR1, BCL2L15,
GPR137C, TRMO, MSX1, GTF2F2, RBL2, FITM1, F2RL1, FABP2, TCEANC2, LCN6, DLC1, PIP4P1, FABP6, TRIM56, MMP25, HTR2B, KRT23, MUC6, ZNF638, RAB3D, RASAL3, MMUT, ABRAXAS1, ZNF516, STX19,
YOD1, C16orf54, IL27, BMPR1A, ELAVL3, RAB38, XCR1, FAM221A, CRNKL1, ANXA4, AGTR1, ZNF8, ITGB6, NDUFA6, FOSL1, MRPL45, CLASP2, C6orf136, MED21, RNASEH2A, SGF29, ENPP6, LAPTM4B, ANXA10, MLEC,
AFM, CASC3, TUBGCP4, SMYD1, LCMT1, BEND5, GP6, TSLIG3A, CDC20, PRKAA2, HIC1, LZTS2, MAFG, VPS9D1, CMPK1, OSBPL6, DDX42, SQSTM1, NFE2, LIM2, PCDH10, TLR1, MLLT6, ARF4, RGL2,
CDCA4, RTL3, TOGARAM1, FLI1, SLAMF7, MTMR3, ASIC1, ITIH2, CDK5R2, IFIT2, OR1B1, ARSI, SRGAP2, ZNF473, ETV3, OR9A2, HOXB4, CHD6, ESPNL, SYCN, BARX1, RASA3, ITSN1, SYPL1, SKP1,
UBE2J1, SOD3, EP400, CFAP251, ING5, CACNG2, UTP6, VPS72, CDH1, SERINC1, GK2, FZR1, PSMB7, APOA2, NR6A1, PPP4R3B, PSPH, POLR2J, ZFP28, CLDND1, COXFA4L3, GMNN, CCDC85B, RAG1, NPR3,
PDK4, UBL3, RTTN, EMP2, EIF2S3, SRM, MAIP1, MAPK6, CLGN, EPHB3, TMEM45A, CRB2, NFASC, WDR35, GRHL2, KDM3B, CPTP, PARP9, KLHDC7A, B3GALNT2, LRIG3, IRF5, HEYL, CIMIP5, NDUFA8,
ZNF518A, SEPHS2, MED14, TXNIP, LAG3, TADA2A, HES3, MRGPRX3, GPR37L1, SELENOS, FANCD2, RNF144B, GNS, BPGM, SOWAHD, NUDCD3, CEP43, FASLG, LOXL2, MAF1, UTRN, COMMD5, INPP1, ANTXRL, YJU2B,
REEP4, RABL3, EBF1, KIF2A, ITGB8, FAM168B, HERPUD1, LOC100505478, SPINDOC, ZMYM6, TRIM29, ITK, BET1, CIMIP2B, OAS3, LRIG2, JAML, STEAP1, TAS2R39, ECSIT, BOLA3, KMT5A, SLC67A2, DSTN, APOE,
THBD, WNT5B, LAMC3, RSAD1, ALDOA, LRRC75B, LDOC1, ABCB4, MED23, IL10RB, MRPS15, SPEM2, IGF2R, ZNF771, TMEM248, FAN1, KLHL12, MRPL20, VDAC1, ACADSB, CSNK1D, COP1, AGRP, DPH6, LIMK2,
B9D1, NCOA1, MEDAG, UBE2V2, NEFH, JMY, MCOLN2, PFDN2, BSND, CPEB2, RGN, ACAT1, ASCC1, SMTNL2, SAMD4A, SEMA5B, CATSPER2, SERPINB13, SORD, TRAM1, ABCA6, SLC26A6, VWDE, PELP1, FERMT3,
ZNF879, TRAF3IP2, CNOT6, ELOVL3, TRMT11, ELOVL5, COA8, OLIG2, LRPPRC, CYP2E1, OR14J1, TNFRSF12A, RNF133, SLC29A4, GOLT1B, FGF8, LOC646862, UBASH3A, CDHR3, OR51E1, MOXD1, FNTB, POLR2E, CBLC, SECISBP2,
NKAPL, FYRD1, LRIT1, SMC2, PKIG, SUN5, GNA13, SNPH, SCG3, PSIP1, PCMTD1, PHLDB1, SERPINB1, CHST14, CD8B, ATP7A, RABEP2, ATP5F1D, KANK2, PRKCH, KCTD13, GNPTAB, OTOP1, C19orf81, GDPD3,
MKNK1, ATP6V1B1, PAGR1, MAST3, RAB22A, CDC25A, DRAM2, BARD1, SUMO3, AP1M1, SNX5, WSCD1, SPEM1, EID2B, COX7A1, SLC35B2, ANXA2, NUP188, BLMH, BBC3, AMER1, KCNG1, CRACR2B, SNX24, TAAR9,
GGA1, GGN, CMTM7, PGAP6, TSC22D3, STRIP2, BOP1, LASP1, TUBA1B, PAK4, HNRNPF, BFSP1, SRL, MRM2, CYP27A1, SIX3, GBP2, GOLT1A, KLHL21, INCENP, CDC16, ZCCHC4, PRDM4, OSTF1, MAPKAPK3,
PCDHGB6, AXDND1, HPSE2, SASH3, DNAAF9, SLC19A1, TMEM68, POMC, SUMO2, ZMYND19, CAMTA1, EFEMP1, PNKD, PRELID3A, NAA60, ANKFN1, PSENEN, CYP4A11, DEPDC1B, UBE2V1, PRMT9, MMP28, YAE1, PAM16, EIF2S2,
LCOR, KIF13B, CAVIN3, OSER1, KMT5C, OSBPL7, CEL, AASDHPPT, MND1, GJB6, TINAG, ZNF639, CD63, CA14, C15orf61, SYT2, ZFYVE9, SLC22A25, ETFRF1, FNDC11, ZNF202, GRXCR1, FAM171A2, CD40LG, GP1BA,
BPTF, PSMB3, DNAJC19, EMID1, OLR1, CARMIL2, SLC37A2, UBXN1, CSTF3, CREB3L2, POLR1E, TLCD3B, TRNP1, P4HTM, RNF13, PREX2, IQCH, CD14, MYBPC2, LIPK, HAPLN1, GIN1, TENT4B, GALNT6, ITIH5,
MCM6, MAPK4, TDRD9, EZH1, SLC25A46, PLK1, RAB5C, UGT2B28, TCIM, MMP19, WFDC2, PDE6B, FBXO46, RDH16, CYTH1, TIMP3, DNAJB14, PLA2G3, NUBP1, GUCA1B, PRXL2C, SKA2, MGAT3, HSD11B1, NUFIP1,
ANKRD11, CYP4A22, RPS18, SLC35C1, DNAH10, FBXO16, CR1L, TJP1, CAP1, SLC40A1, TPCN2, LIFR, UGP2, SIX2, TAF1C, TULP3, FNDC3B, ZC3H7B, TRAF3IP3, EIF5B, SEPTIN14, TRIM45, AIFM1, TMPRSS11F, TOM1L2,
RFXANK, SCAF11, FUNDC1, ATP6V1C1, WDR82, CFAP52, MYLK, PPP1R9B, ANG, CD2, FBLN5, NMUR1, ZC3H14, ACACB, CHRNB1, BSG, SYT12, GPSM1, ADGRL2, MANEA, MON1B, TTR, N4BP2, CDK10, SF3B4,
SLC12A4, SLC22A6, PLTP, MAP3K14, FTSJ1, ABTB2, HIPK3, ZNF385A, ATXN7L3, VARS2, SARS2, CYP1A2, SGIP1, ZNF317, NCKAP5, TRPV4, ZNF585A, LGR6, FCGR1A, STPG3, PLEKHD1, TEX44, ENDOV, MAB21L2, UGT8,
LINGO4, LDLRAP1, CIDEC, RHOB, ZFYVE21, DTX3, LEMD2, GPHA2, KRT26, CLEC10A, MAPKAPK2, WTAP, P2RY1, SLC35G6, ZBTB4, ZNF367, ARSA, SNX14, CCR8, SDR9C7, RP1L1, CEP20, FOXO1, KCNAB3, RBP1,
NADK, SLC44A1, NCAPH, SNED1, SAT1, PODN, RBBP5, SNX11, HADHA, EBF3, PTF1A, HCFC1R1, DDT, HSD17B12, BEGAIN, ACHE, IFNB1, BRF1, ARHGEF39, AFG2A, ACKR4, METRN, ABCA1, ANKRD53, PIP5K1A,
MLXIPL, CATSPERG, ATP2C1, GFER, NACC2, RSPH4A, UGT2A3, RARRES1, PTGES, TBC1D2, C2orf68, GNB5, NOG, HYLS1, LXN, DNASE1, SLK, RAB4A, MAX, PDZK1, CHCT1, MAPK8, PRR15, ROR2, PLA2R1,
LRG1, OR2AG1, MAPK14, ZNF316, NDP, COL13A1, OTUD6B, TTC33, PRMT2IP, P3H4, CD300A, ERI2, FBH1, KCNK16, NFKBIE, SCN4B, MSGN1, SLC24A5, CD200R1, SF3B5, DELE1, HNRNPR, SLC35B3, GUCA2A, TPP1,
ATP12A, EHBP1, HDAC8, NDRG4, GREM1, NOP58, TVP23A, ACTL9, C8orf33, FNBP4, TIMM8B, VPS37C, FAF1, MMP24, AAMDC, EXOC3L4, ARX
